Organism: Schizosaccharomyces pombe
Source: PomBase single-locus phenotype annotations

Genes whose perturbation gives this phenotype (35):
- ase1 (antiparallel microtubule cross-linking factor Ase1): ase1delta (deletion, microscopy) PMID:15689489
- blt1 (ubiquitin domain-like protein Blt1): blt1delta (deletion, microscopy) PMID:19474789
- cdc13 (G2/M B-type cyclin Cdc13): cdc13-RLuc (fusion_or_chimera, Not assayed or wild type, microscopy) PMID:33683349; cdc13-117 (amino_acid_mutation, Not assayed or wild type, microscopy) PMID:20739936
- cdc2 (cyclin-dependent protein kinase Cdk1/Cdc2): cdc2-33 (amino_acid_mutation, Not assayed or wild type, microscopy) PMID:893551
- cdc25 (protein tyrosine phosphatase Cdc25): cdc25-11A1 (amino_acid_mutation, Not assayed or wild type, microscopy) PMID:22665807; cdc25-3A-2 (amino_acid_mutation, Not assayed or wild type, microscopy) PMID:22665807; cdc25-11A3 (amino_acid_mutation, Not assayed or wild type, microscopy) PMID:22665807; 10 more
- cdr1 (serine/threonine protein kinase (NIM1 family) Cdr1/Nim1): cdr1-82 (unknown, Not assayed or wild type, microscopy) PMID:3448096; cdr1delta (deletion, microscopy) PMID:3453113; cdr1delta (deletion, microscopy) PMID:19474789; 2 more
- cdr2 (serine/threonine protein kinase Cdr2): cdr2-96 (unknown, Not assayed or wild type, microscopy) PMID:3448096; cdr2-97 (unknown, Not assayed or wild type, microscopy) PMID:3448096; cdr2-T166A (amino_acid_mutation, Not assayed or wild type, microscopy) PMID:24508166; 24 more
- cig2 (G1/S-specific B-type cyclin Cig2): cig2delta (deletion, microscopy) PMID:8455610
- cpc2 (40S ribosomal protein RACK1): cpc2-R36D,K38E (amino_acid_mutation, Not assayed or wild type, microscopy) PMID:20974849; cpc2delta (deletion, microscopy) PMID:19625445; cpc2delta (deletion, microscopy) PMID:20974849
- ctp1 (CtIP family endonuclease): ctp1delta (deletion, microscopy) PMID:29622660
- efm2 (methyltransferase Rrg1): efm2+ (wild_type, Overexpression, cell growth assay) PMID:12442907
- fin1 (NIMA-like serine/threonine protein kinase Fin1): fin1-as3 (amino_acid_mutation, Not assayed or wild type, microscopy) PMID:22684255; fin1delta (deletion, microscopy) PMID:12065422; fin1-A5 (amino_acid_mutation, Not assayed or wild type, microscopy) PMID:12065422
- hst4 (histone deacetylase, Sirtuin family, NAD-dependent Hst4): hst4delta (deletion, microscopy) PMID:18344406
- klp9 (kinesin-6 family microtubule motor protein Klp9): klp9+ (wild_type, Overexpression, microscopy) PMID:35293864
- kms2 (protein Kms2): kms2+ (wild_type, Knockdown, microscopy) PMID:24963130
- ksg1 (serine/threonine protein kinase Ksg1): ksg1-208 (amino_acid_mutation, Not assayed or wild type, cell growth assay) PMID:35082773
- lid2 (Lid2 complex histone demethylase subunit Lid2): lid2-j (unknown, Not assayed or wild type, cell growth assay) PMID:18957202
- mcs4 (response regulator Mcs4): mcs4delta (deletion, microscopy) PMID:37572670
- nif1 (SEL1/TPR repeat protein, protein kinase inhibitor Nif1): nif1+ (wild_type, Overexpression, microscopy) PMID:9135149
- nod1 (protein Nod1): nod1delta (deletion, microscopy) PMID:23966468
- pom1 (DYRK family cell polarity protein kinase Pom1): pom1delta305N-cdr2C-chimera (fusion_or_chimera, Not assayed or wild type, microscopy) PMID:24316795; pom1-cdr2C-GFP (fusion_or_chimera, Not assayed or wild type, cell growth assay) PMID:19474792; pom1+ (wild_type, Overexpression, microscopy) PMID:24316795; 2 more
- pps1 (CDP-diacylglycerol-serine O-phosphatidyltransferase Pps1): pps1delta (deletion, microscopy) PMID:27852900
- puc1 (G1 cyclin Puc1): puc1-delta88 (partial_amino_acid_deletion, Overexpression, microscopy) PMID:8006074
- rga2 (putative Rho-type GTPase-activating protein Rga2): rga2delta (deletion, microscopy) PMID:30639107
- saf5 (protein saf5): saf5+ (wild_type, Overexpression, cell growth assay) PMID:27388936
- sal3 (karyopherin/importin beta family nuclear import signal receptor Sal3): sal3delta (deletion, microscopy) PMID:12399381; sal3-33 (unknown, Not assayed or wild type, microscopy) PMID:12399381
- sid2 (serine/threonine protein kinase (NDR family) Sid2): sid2-as4 (amino_acid_mutation, Not assayed or wild type, microscopy) PMID:22684255
- sin1 (MAP kinase-interacting protein Sin1): sin1delta (deletion, microscopy) PMID:10428959
- ssp1 (calcium/calmodulin-dependent (CaMKK) protein kinase Ssp1): ssp1delta (deletion, microscopy) PMID:24508166
- sty1 (mitogen-activated protein kinase Sty1): sty1delta (deletion, microscopy) PMID:10428959; sty1delta (deletion, microscopy) PMID:19546237; sty1delta (deletion, microscopy) PMID:19474792; 2 more
- tea1 (cell end marker Tea1): tea1delta (deletion, microscopy) PMID:19474789
- tor1 (TORC2 serine/threonine protein kinase Tor1): tor1delta (deletion, microscopy) PMID:19546237
- wee1 (protein kinase Wee1): wee1+ (wild_type, Overexpression, microscopy) PMID:3032459
- wis1 (mitogen-activated protein kinase kinase Wis1): wis1delta (deletion, cell growth assay) PMID:19474792
- yox1 (MBF complex corepressor Yox1): yox1delta (deletion, microscopy) PMID:19714215

Further genes annotated to more specific terms (3):
prp2, tpz1, trt1

Phenotype: viable elongated vegetative cell, elongated upon mitotic entry
A cell morphology phenotype in which a vegetative cell is viable and elongated, and in which mitosis begins when the cell is longer than normal.
Identifier: FYPO:0003481
Synonyms: viable elongated vegetative cell with entry into mitosis at increased length; viable elongated vegetative cell with mitotic entry at increased length; viable elongated vegetative cell, elongated upon entry into mitosis
Parent terms: is a viable elongated vegetative cell
Child terms with annotated genes: viable elongated vegetative cell, with progressive elongation (4)
